Organism: Homo sapiens
Source: miEAA, NPInter mature

microRNAs (64):
- hsa-miR-106a-3p
- hsa-miR-124-3p
- hsa-miR-126-3p
- hsa-miR-1271-5p
- hsa-miR-1279
- hsa-miR-133b
- hsa-miR-181b-5p
- hsa-miR-183-3p
- hsa-miR-188-3p
- hsa-miR-1976
- hsa-miR-20b-3p
- hsa-miR-2113
- hsa-miR-218-1-3p
- hsa-miR-219a-2-3p
- hsa-miR-219a-5p
- hsa-miR-224-3p
- hsa-miR-224-5p
- hsa-miR-2276-3p
- hsa-miR-3119
- hsa-miR-3128
- hsa-miR-3169
- hsa-miR-323a-3p
- hsa-miR-324-3p
- hsa-miR-330-3p
- hsa-miR-340-3p
- hsa-miR-34b-3p
- hsa-miR-362-5p
- hsa-miR-370-3p
- hsa-miR-373-3p
- hsa-miR-375-3p
- hsa-miR-4255
- hsa-miR-4278
- hsa-miR-4297
- hsa-miR-452-3p
- hsa-miR-454-3p
- hsa-miR-4676-3p
- hsa-miR-488-3p
- hsa-miR-500b-5p
- hsa-miR-501-3p
- hsa-miR-502-5p
- hsa-miR-520f-3p
- hsa-miR-522-3p
- hsa-miR-526b-3p
- hsa-miR-541-3p
- hsa-miR-542-3p
- hsa-miR-548d-3p
- hsa-miR-548x-3p
- hsa-miR-558
- hsa-miR-570-3p
- hsa-miR-600
- hsa-miR-610
- hsa-miR-616-3p
- hsa-miR-622
- hsa-miR-636
- hsa-miR-653-5p
- hsa-miR-656-3p
- hsa-miR-670-3p
- hsa-miR-7-1-3p
- hsa-miR-7-2-3p
- hsa-miR-758-3p
- hsa-miR-888-3p
- hsa-miR-892c-3p
- hsa-miR-93-3p
- hsa-miR-96-3p

microRNA set: RBPJ
